Organism: Homo sapiens
Source: miEAA, miRTarBase mature

microRNAs (20):
- hsa-miR-1238-3p
- hsa-miR-204-5p
- hsa-miR-211-5p
- hsa-miR-3124-3p
- hsa-miR-326
- hsa-miR-330-5p
- hsa-miR-4287
- hsa-miR-4667-5p
- hsa-miR-4685-3p
- hsa-miR-4700-5p
- hsa-miR-486-3p
- hsa-miR-637
- hsa-miR-670-3p
- hsa-miR-6780a-3p
- hsa-miR-6832-3p
- hsa-miR-6881-3p
- hsa-miR-7111-3p
- hsa-miR-7155-5p
- hsa-miR-8089
- hsa-miR-877-3p

microRNA set: FAM167B
